# Oligodendrocyte, Prefrontal cortex

Organism: Mus musculus
Source: CellMarker 2.0
Tissue: Prefrontal cortex
Condition: normal

Marker genes (4):
- Opalin (oligodendrocytic myelin paranodal and inner loop protein): experiment (PMID 35245111)
- Aspa (aspartoacylase): experiment (PMID 31519873)
- Mag (myelin-associated glycoprotein): experiment (PMID 35245111)
- Ermn (ermin, ERM-like protein): experiment (PMID 35245111)

Cell Ontology: CL:0000128
Papers: Cell type-specific transcriptional programs in mouse prefrontal cortex during adolescence and addiction. Nature communications 2019 (PMID 31519873) | Cell type-specific mechanism of Setd1a heterozygosity in schizophrenia pathogenesis. Science advances 2022 (PMID 35245111)
